# human cytomegalovirus infection

Organism: Rattus norvegicus
Source: Rat Genome Database disease ontology annotations
Evidence codes: ISO sequence orthology

A viral infectious disease that has material basis in Human betaherpesvirus 5 (Cytomegalovirus humanbeta5).

Genes annotated directly (1):
- Ren (renin): ISO PMID:29752343

Identifier: DOID:0080827
Parent terms: is a Cytomegalovirus Infections
